# TG(20:0/20:4(8Z,11Z,14Z,17Z)/22:6(4Z,7Z,10Z,13Z,16Z,19Z))

Organism: Homo sapiens
Source: Harmonizome dataset HMDB Metabolites of Enzymes
Set type: metabolite
Association: protein-metabolite associations by manual literature curation
Measurement: association by literature curation

Genes (34):
LIPA MOGAT2 LIPC CEL MOGAT1 DGAT1 LIPF PNPLA3 APOC3 MTTP PNLIPRP1 MOGAT3 PNPLA4 LIPE APOA4 CPT2 LPL MGLL DGAT2 CPT1A CD36 CETP PNLIP PNLIPRP2 LIPG
APOA1 SLC27A1 APOB PLB1 P4HB APOA5 CES1 APOE CPT1B

Link: http://www.hmdb.ca/metabolites/HMDB46151
